GO term: hydrogen peroxide transmembrane transport
Species: Sus scrofa
Database: Gene Ontology annotations
Description: The process in which H2O2 is transported across a membrane.
Identifier: GO:0080170
Synonyms: hydrogen peroxide membrane transport
Parent terms: is a transmembrane transport
Aspect: biological process
Evidence codes: IEA electronic annotation

Genes annotated directly (3):
- AQP1 (aquaporin 1): involved in, IEA
- AQP11 (aquaporin 11): involved in, IEA
- AQP8 (aquaporin 8): involved in, IEA
